Organism: Canis lupus familiaris
Source: Gene Ontology annotations
Aspect: biological process
Evidence codes: IBA biological aspect of ancestor; IEA electronic annotation

Genes annotated directly (1):
- ALOX5: involved in, IBA

Genes annotated directly: involved in, IEA (6):
EPHX1, PLA2G2F, ALOX15B, GPX4, CYP1A2, GPX1

Genes annotated directly: involved in, IBA; IEA (10):
- ALOX12
- ALOX12B
- ALOX15
- ALOXE3
- CYP2D15 (cytochrome P450 2D)
- CYP2D6
- DAGLA (diacylglycerol lipase alpha)
- DAGLB (diacylglycerol lipase beta)
- LOC119871841 (polyunsaturated fatty acid (12S)/(13S)-lipoxygenase, epidermal-type-like)
- PNPLA8 (patatin like phospholipase domain containing 8)

Further genes annotated to more specific terms (17):
- PTGS2 (prostaglandin-endoperoxide synthase 2)
- LOC484492 (cytochrome P450 2G1)
- LOC476453 (cytochrome P450 2F2-like)
- CYP2C18 (cytochrome P450 2C21)
- PTGS1 (prostaglandin-endoperoxide synthase 1)
- CYP2A13 (cytochrome P450 family 2 subfamily A polypeptide 13)
- PTGES2 (prostaglandin E synthase 2)
- LOC100688697 (cytochrome P450 2C23-like)
- CYP2S1 (cytochrome P450 family 2 subfamily S member 1)
- CYP2J2 (cytochrome P450 family 2 subfamily J member 2)
- CYP2A7 (cytochrome P450, family 2, subfamily A, polypeptide 7)
- CYP2C41 (cytochrome P450 2C41)
- CYP2E1 (cytochrome P450 family 2 subfamily E member 1)
- CYP2F1 (cytochrome P450 family 2 subfamily F member 1)
- PTGES (prostaglandin E synthase)
- CYP2B6 (cytochrome P450 2B11)
- PTGDS (prostaglandin D2 synthase)

GO term: arachidonate metabolic process
The chemical reactions and pathways involving arachidonic acid, a straight chain fatty acid with 20 carbon atoms and four double bonds per molecule. Arachidonic acid is the all-Z-(5,8,11,14)-isomer.
Identifier: GO:0019369
Synonyms: arachidonic acid metabolic process; arachidonic acid metabolism
Parent terms: is a long-chain fatty acid metabolic process; is a icosanoid metabolic process; is a unsaturated fatty acid metabolic process; is a olefinic compound metabolic process
Child terms with annotated genes: cyclooxygenase pathway (5); epoxygenase P450 pathway (12)
